Organism: Caenorhabditis elegans
Source: WormEnrichr library RNAi Phenotypes WormBase 2018
Set type: genes associated with a phenotype

Genes (33):
cyp-31A3 C07D8.6 cyp-33C7 F53F1.2 Y62E10A.19 cyp-33C5 acs-20 cyp-35A3 cyp-35A4 cyp-34A9 cyp-33C4 nlt-1 dach-1 acox-1.6 dsc-1 dhs-28 elo-2 cyp-33C3 cyp-31A5 tat-2 F35C8.5 cyp-14A3 cyp-35A2 cyp-14A2 cyp-33D1
cyp-14A5 cyp-31A2 cyp-34A6 daf-22 cyp-35A1 cyp-29A3 cyp-33C6 lec-3

Gene list: short defecation cycle WBPhenotype:0000209
